Organism: Homo sapiens
Source: singleCellBase
Tissue: Multiple tissues

Markers, PMID 32903321 (1):
FXYD4

Cell type: Principal cells, Multiple tissues
Papers: Localization of Cell Receptor-Related Genes of SARS-CoV-2 in the Kidney through Single-Cell Transcriptome Analysis
